# G57818FI

Organism: Homo sapiens
Source: Enrichr library GlyGen Glycosylated Proteins 2022
Set type: proteins carrying a glycan
Resource: https://www.glygen.org/

Genes (42):
- CSN1S1 (casein alpha s1)
- CLU (clusterin)
- MRC1 (mannose receptor C-type 1)
- CHRDL2 (chordin like 2)
- ITIH4 (inter-alpha-trypsin inhibitor heavy chain 4)
- ADAMDEC1 (ADAM like decysin 1)
- MFGE8 (milk fat globule EGF and factor V/VIII domain containing)
- TIMP1 (TIMP metallopeptidase inhibitor 1)
- TF (transferrin)
- QSOX1 (quiescin sulfhydryl oxidase 1)
- BTN1A1 (butyrophilin subfamily 1 member A1)
- PIGR (polymeric immunoglobulin receptor)
- HP (haptoglobin)
- CA6 (carbonic anhydrase 6)
- LGALS3BP (galectin 3 binding protein)
- KLK3 (kallikrein related peptidase 3)
- LPL (lipoprotein lipase)
- TNFSF13 (TNF superfamily member 13)
- SIGLEC7 (sialic acid binding Ig like lectin 7)
- SOSTDC1 (sclerostin domain containing 1)
- SERPINA3 (serpin family A member 3)
- CFH (complement factor H)
- ITGA5 (integrin subunit alpha 5)
- FN1 (fibronectin 1)
- KLK6 (kallikrein related peptidase 6)
- SIGLEC8 (sialic acid binding Ig like lectin 8)
- AZGP1 (alpha-2-glycoprotein 1, zinc-binding)
- VTN (vitronectin)
- CD40LG (CD40 ligand)
- LTF (lactotransferrin)
- SIGLEC5 (sialic acid binding Ig like lectin 5)
- GNPTG (N-acetylglucosamine-1-phosphate transferase subunit gamma)
- F11 (coagulation factor XI)
- LRG1 (leucine rich alpha-2-glycoprotein 1)
- CD14 (CD14 molecule)
- ANGPTL4 (angiopoietin like 4)
- FST (follistatin)
- TNFRSF11B (TNF receptor superfamily member 11b)
- AGT (angiotensinogen)
- JCHAIN (joining chain of multimeric IgA and IgM)
- TNC (tenascin C)
- DSC2 (desmocollin 2)
